# synovial sarcoma

Organism: Drosophila melanogaster
Source: Alliance of Genome Resources disease annotations
Evidence codes: IEA electronic annotation

A synovium cancer which develops in the synovial membrane of the joints.

Associated genes (2):
- CG10555 (uncharacterized protein): implicated via orthology, IEA based on SS18 (Hsa)
- Snr1 (Snf5-related 1): marker via orthology, IEA based on SMARCB1 (Hsa)

Identifier: DOID:5485
Synonyms: synovial sarcomas; Synovioma; synoviomas
Parent terms: is a sarcoma; is a synovium cancer; is a Connective Tissue Neoplasms
